hsa-miR-339-3p
Homo sapiens, ENCORI (starBase), predicted sites supported by Argonaute CLIP-seq

Targets (256):
DUSP16, MGRN1, SRM, GRIN1, KMT5A, SOX4, COQ6, SOX12, SYT13, USP25, MSI2, RPL28, PLEKHJ1, HIPK2, ZNF609, PSENEN, IP6K2, C1orf198, MTUS1, CTXN1, CTBP1, SLITRK1, FRMD4A, AGAP3, SLC26A6,
VGLL4, IQSEC1, GAK, IGF2, TADA2B, KHNYN, ZKSCAN2, NCOA5, RNF125, RANGAP1, MAP2K7, TRAFD1, PAQR4, DENND3, CIZ1, EDEM1, PTMA, DCN, RAP2B, SCARF2, NCOR2, ITPRIPL2, DAG1, IP6K1, ARV1,
RHOC, SNRNP70, NFIX, ACD, RRBP1, PAFAH1B1, FARP1, TAX1BP3, ZER1, TP53I13, CRABP2, ZMIZ2, MCL1, KCTD15, TRRAP, PIGM, CREBBP, RASSF5, ADARB1, TBL1X, MBTD1, CKB, MAFB, CRAMP1, RBM15,
TNRC6A, EEF1A2, DDX3Y, SNN, ID1, SRRM2, GINS2, C1QTNF6, SEC23IP, FLOT2, FOXK1, CALR, SLBP, PTBP1, HBP1, BACE2, MEX3D, ALDOA, HOXB2, NAP1L4, GLYR1, SLC6A15, KLHL15, MED22, LOXL2,
FARSA, TMEM263, NREP, ZNF747, NRARP, OTX1, TMEM184B, PWWP3A, RAB13, TMEM201, MEN1, PLXNA1, PIP4K2B, KMT2B, PTTG1IP, LRRTM2, MRPS34, RAB7A, MED26, SCG3, LRCH4, KLC2, AL713999.1, ISLR, NRSN2,
ITGB5, RTL8B, AC002310.4, KRTCAP2, CALM3, KAT6A, SUN2, TOLLIP, ARHGAP17, RTL8C, FOSL2, PTPRN, DVL2, RPS6KB2, ARFGAP2, GNB4, SIK3, CCNF, FLNA, RPRM, RABL6, ISG20L2, MTR, MME, CLSTN1,
ZNF652, IGF1R, LGALS3BP, SIX2, ZNHIT6, CDC42BPA, BTG2, ATXN7L3, KANK2, RHOB, NRGN, COL5A1, GPATCH4, ELF4, HEXA, H2BC21, TUBB6, KCTD7, FZD1, FKBP8, RRP1B, ENTPD2, KIF13A, MAPKBP1, BRPF3,
FMN2, NR2C2AP, ADGRL3, PPM1F, GOLGA3, ST3GAL1, BAP1, MAFG, MIEF1, IL2RB, LMO7, ZDHHC12, TPM4, DTYMK, AKIRIN1, METTL8, ADCY9, SMCR8, SLC39A13, ABHD2, TMEM129, SPIN1, FOXO3, MAGT1, HCN2,
NKIRAS2, CTDSP2, ZFYVE26, FBXL16, PHAF1, NT5DC2, CAMK2N2, CHMP1A, IQSEC2, FKRP, FA2H, H2AX, BRD3, KIF1B, LDOC1, PTCH1, SNX9, CAMSAP1, EP400, SLC25A22, ENG, ZBTB43, CRIP2, NHLRC2, NAV3,
ANO6, CDK6, ARB2A, AP1M1, ZNF710, CAVIN3, SPTBN1, CARD10, ZNF507, CNOT6L, SLC9A1, SLC6A6, TIAM1, RP2, AC093512.2, SCARB1, DAP, PNKD, LATS2, EDF1, SCD, PDCD7, RDH10, AC132217.2, BTBD7,
PEBP1, TSPAN9, ZBTB40, TMEM259, ATP6V1B2, THRB
